# Defective MAT1A causes Methionine adenosyltransferase deficiency (MATD)

Organism: Homo sapiens
Source: Harmonizome dataset Reactome Pathways 2014
Set type: pathway

Genes (89):
SULT2A1 CYP1A2 GCLC HPGDS GSTZ1 GSTA1 ACSM1 CNDP2 MAT1A SULT1A3 SLC35D1 UGT1A6 GSTP1 TPMT GSTT2B GSTM1 UGP2 GSTM2 NAT2 ACSM2B UGT2B7 GLYATL1 ACSM2A UGDH GGT5
GGT7 MTR GSS COMT UGT1A3 GLYAT GSTM3 GSTA2 SULT4A1 GGCT GLYATL2 GSTA4 UGT2B28 UGT2B15 GSTT2 GSTA5 UGT1A1 ACSM5 SULT1A1 GSTO2 SULT1E1 SLC26A2 PAPSS2 UGT1A4 UGT2B10
GSTO1 OPLAH SULT1B1 MGST1 SULT1C2 ACSM4 GGT1 MAT2A SULT1A2 UGT1A8 MTRR MAT2B GCLM GGT6 GGT3P UGT2B11 SLC35B3 UGT2B17 PAPSS1 GSTA3 NAT1 AHCY GSTM5 UGT2B4 GSTM4
NNMT UGT1A5 UGT1A7 GSTT1 GGT2P BPNT1 SULT2B1 SLC26A1 UGT2A1 SLC35B2 UGT1A9 MGST2 SULT1C4 MGST3
